VEGFD (Homo sapiens): relations recorded in curated interaction databases

VEGFD interacts with ADAM9 (IntAct/BioGRID) [PMID 26186194, 28514442, 33961781]; ADAMTS7 (BioGRID) [PMID 33961781]; ATP5F1B (IntAct/BioGRID) [PMID 30021884]; BIRC6 (IntAct/BioGRID) [PMID 26186194, 28514442, 33961781]; CHRNA5 (BioGRID) [PMID 33961781]; F10 (BioGRID) [PMID 33961781]; FCSK (BioGRID) [PMID 33961781]; FLT4 (DIP/BioGRID/HPRD) [PMID 9435229, 11279005, 18593464]; FRAS1 (BioGRID) [PMID 33961781]; HLA-F (BioGRID) [PMID 33961781]; HNF4A (BIND) [PMID 14988562]; ITGA9 (HPRD) [PMID 15590642]; ITGB1 (HPRD) [PMID 15590642]; KCMF1 (IntAct/BioGRID) [PMID 26186194, 28514442, 33961781]; KDR (DIP/BioGRID/HPRD) [PMID 9435229]; MBTPS1 (BioGRID) [PMID 33961781]; MFGE8 (BioGRID) [PMID 33961781]; MOCS3 (BioGRID) [PMID 26186194, 33961781]; MR1 (BioGRID) [PMID 33961781]; NOTCH1 (BioGRID) [PMID 33961781]; OAF (BioGRID) [PMID 26186194, 33961781]; PBXIP1 (BioGRID) [PMID 33961781]; PROS1 (BioGRID) [PMID 33961781]; PTPRU (BioGRID) [PMID 33961781]; RCN2 (BioGRID) [PMID 33961781].
VEGFD interacts with RPSA2 (BioGRID) [PMID 33961781]; SIL1 (BioGRID) [PMID 33961781]; SORL1 (BioGRID) [PMID 33961781]; TOR1B (BioGRID) [PMID 33961781]; TUBB3 (BioGRID) [PMID 33961781]; TUBB8 (BioGRID) [PMID 26186194, 33961781]; UBR4 (IntAct/BioGRID) [PMID 26186194, 28514442, 33961781]; VAMP3 (IntAct/BioGRID) [PMID 27107012]; VWDE (BioGRID) [PMID 33961781]; ZBTB25 (BioGRID) [PMID 26264872]; ZER1 (BioGRID) [PMID 26186194, 33961781]; ZNG1A (BioGRID) [PMID 33961781]; ZNG1B (BioGRID) [PMID 33961781]; ZNG1C (BioGRID) [PMID 33961781].
VEGFD is in a complex with ITGA9 (CORUM) [PMID 15590642]; ITGB1 (CORUM) [PMID 15590642]; NRP1 (CORUM) [PMID 16816121]; NRP2 (CORUM) [PMID 16816121].